POLE (Homo sapiens): relations recorded in curated interaction databases

POLE interacts with ABHD16A (IntAct/BioGRID) [PMID 32296183]; ARIH1 (BioGRID) [PMID 27565346]; B4GALT2 (BioGRID) [PMID 33961781]; BAG2 (BioGRID) [PMID 33961781]; BLTP3A (IntAct/BioGRID) [PMID 30021884]; BMERB1 (IntAct/BioGRID) [PMID 28514442, 33961781]; BRCA1 (IntAct/BioGRID) [PMID 29656893]; BRD4 (BioGRID) [PMID 32416067]; C9orf163 (BioGRID) [PMID 33961781]; CCNA2 (BioGRID) [PMID 35831314]; CCNF (BioGRID) [PMID 36114006]; CDK1 (BioGRID) [PMID 35831314]; CENPA (BioGRID) [PMID 34079125]; CFTR (IntAct) [PMID 35156780]; CHTF18 (BioGRID) [PMID 32585006]; CIAO1 (BioGRID) [PMID 23585563, 23891004, 27235625]; CIAO2A (BioGRID) [PMID 23891004, 33961781]; CIAO2B (BioGRID) [PMID 23891004]; CIB2 (BioGRID) [PMID 33961781]; CIC (BioGRID) [PMID 29844126]; CLEC16A (BioGRID) [PMID 36538041]; CLSPN (BioGRID) [PMID 21478680]; CUL3 (BioGRID) [PMID 35563538]; DDB1 (BioGRID) [PMID 27235625]; DISC1 (IntAct) [PMID 31413325].
POLE interacts with DKKL1 (IntAct/BioGRID) [PMID 28514442, 33961781]; DNAJC7 (IntAct/BioGRID) [PMID 28514442, 33957083, 33961781]; DTWD2 (BioGRID) [PMID 26186194]; DUSP15 (BioGRID) [PMID 28675297]; DUSP16 (BioGRID) [PMID 33961781]; DUSP2 (BioGRID) [PMID 28675297]; DUSP26 (BioGRID) [PMID 28675297]; EEF1AKMT3 (BioGRID) [PMID 33961781]; EGLN3 (BioGRID) [PMID 26972000]; EIF4G1 (BioGRID) [PMID 26344197]; EZH2 (BioGRID) [PMID 27634302]; FBXO38 (BioGRID) [PMID 30804394]; FBXW11 (BioGRID) [PMID 25515538]; FKBP5 (BioGRID) [PMID 35271311]; FOXB1 (IntAct/BioGRID) [PMID 25609649]; FOXE1 (IntAct/BioGRID) [PMID 25609649]; FOXG1 (IntAct/BioGRID) [PMID 25609649]; FOXL1 (IntAct/BioGRID) [PMID 25609649]; FOXQ1 (IntAct/BioGRID) [PMID 25609649]; GINS4 (BioGRID) [PMID 21705323]; HAX1 (BioGRID) [PMID 32877691]; HSPA8 (IntAct/BioGRID) [PMID 28514442]; HSPB8 (BioGRID) [PMID 33961781]; KDM4A (IntAct) [PMID 23871696]; LGALS3BP (IntAct/BioGRID) [PMID 28514442, 33961781].
POLE interacts with LIG1 (BioGRID) [PMID 35831314]; LMBR1L (BioGRID) [PMID 31073040]; LRRC46 (IntAct/BioGRID) [PMID 26186194, 28514442, 33961781]; LRRK2 (IntAct) [PMID 24947832]; LYPD4 (IntAct/BioGRID) [PMID 28514442]; MDM2 (HPRD) [PMID 10982879]; MMS19 (IntAct/BioGRID) [PMID 22678362, 23585563, 27235625]; MSH6 (BioGRID) [PMID 26344197]; MTMR4 (BioGRID) [PMID 28675297]; MYC (IntAct/BioGRID) [PMID 17314511, 17353931, 29467282]; NPAS1 (BioGRID) [PMID 33961781]; NR3C1 (BioGRID) [PMID 31182584]; NTRK1 (BioGRID) [PMID 25921289]; PABPC1 (BioGRID) [PMID 26344197]; PABPC4 (BioGRID) [PMID 26344197]; PARP1 (BioGRID) [PMID 35013556, 35831314]; PCNA (BIND/BioGRID/HPRD) [PMID 12171929, 20227374, 24958773, 26344197, 26903512, 35831314]; PEX19 (BioGRID) [PMID 26344197]; PHB1 (BioGRID) [PMID 27025967]; PLBD1 (BioGRID) [PMID 33961781]; PLEKHA4 (BioGRID) [PMID 31091453]; PLEKHG7 (BioGRID) [PMID 33961781]; POLA1 (BioGRID/HPRD) [PMID 9563011, 26344197, 35831314]; POLA2 (BioGRID) [PMID 35831314]; POLD1 (BioGRID) [PMID 35831314].
POLE interacts with POLD2 (BioGRID) [PMID 35831314]; POLD3 (BioGRID) [PMID 35831314]; POLD4 (BioGRID) [PMID 21705323]; POLE2 (IntAct/BioGRID) [PMID 10801849, 21705323, 22939629, 26186194, 26344197, 27235625 and 4 more]; POLE3 (IntAct/BioGRID) [PMID 10801849, 21705323, 22939629, 26344197, 27235625, 33961781 and 1 more]; POLE4 (IntAct/BioGRID/HPRD) [PMID 10801849, 26344197, 27235625, 33961781]; POLR2B (BioGRID) [PMID 27235625]; PPARD (BioGRID) [PMID 33961781]; PRIM1 (BioGRID) [PMID 22939629, 35831314]; PRIM2 (BioGRID) [PMID 35831314]; PSG11 (BioGRID) [PMID 33961781]; PSMD11 (BioGRID) [PMID 26344197]; PSMD4 (BioGRID) [PMID 26344197]; PTGES3 (BioGRID) [PMID 33961781, 35271311]; PTPN14 (BioGRID) [PMID 28675297]; RAD17 (BioGRID/HPRD) [PMID 14500819]; RFXANK (BioGRID) [PMID 33961781]; RIPK4 (IntAct/BioGRID) [PMID 26972000]; RPA1 (BioGRID) [PMID 35831314]; RPA2 (BioGRID) [PMID 35831314]; RPA3 (BioGRID) [PMID 35831314]; RPL28 (IntAct/BioGRID) [PMID 28514442]; SH2D3C (IntAct/BioGRID) [PMID 31980649]; SIRT7 (BioGRID) [PMID 22586326]; SMC1A (BioGRID) [PMID 26344197].
POLE interacts with SNAPC4 (BioGRID) [PMID 33961781]; SNW1 (IntAct/BioGRID) [PMID 20467437]; SSB (BioGRID) [PMID 26344197]; SSRP1 (BioGRID) [PMID 35271311]; STAU1 (BioGRID) [PMID 30948266]; STK19 (BIND/IntAct/BioGRID/HPRD) [PMID 14667819]; TGOLN2 (BioGRID) [PMID 26186194]; TIMP3 (BioGRID) [PMID 33961781]; TIPARP (BioGRID) [PMID 35439318]; TOP1 (BioGRID) [PMID 35831314]; TOP2A (BioGRID) [PMID 35831314]; TOP3B (BioGRID) [PMID 35748872]; TOPBP1 (DIP/BioGRID/HPRD) [PMID 11395493]; TPTE2 (BioGRID) [PMID 28675297]; TRAIP (BioGRID) [PMID 27462463]; TRIM28 (BioGRID) [PMID 29955894]; TRIM67 (BioGRID) [PMID 36215168]; TTC9C (BioGRID) [PMID 33961781]; UBXN6 (BioGRID) [PMID 33961781]; VIRMA (BioGRID) [PMID 29507755]; VPS33A (BioGRID) [PMID 29778605]; XRCC5 (HPRD) [PMID 12393188]; ZBBX (IntAct/BioGRID) [PMID 28514442]; ZNF330 (BioGRID) [PMID 34079125]; ZUP1 (BioGRID) [PMID 29576527].
POLE is affected by tetra-mu3-sulfido-tetrairon (IntAct) [PMID 12806123, 14681455, 33051204].
POLE is in a complex with CCNA2 (CORUM) [PMID 12006500]; CCNB1 (CORUM) [PMID 12006500]; CDK1 (CORUM) [PMID 12006500]; CDK2 (CORUM) [PMID 12006500]; LIG1 (CORUM) [PMID 9563011, 12006500]; PARP1 (CORUM) [PMID 12006500]; PCNA (CORUM) [PMID 9114436, 9563011, 11968016]; POLA1 (CORUM) [PMID 9114436, 9563011, 11968016, 12006500]; POLA2 (CORUM) [PMID 9114436, 9563011, 11968016]; POLD1 (CORUM) [PMID 9114436, 9563011, 11968016, 12006500]; POLD2 (CORUM) [PMID 9114436, 9563011, 11968016]; POLD3 (CORUM) [PMID 9114436, 9563011, 11968016]; POLD4 (CORUM) [PMID 9114436, 9563011, 11968016]; POLE2 (IntAct/CORUM) [PMID 9114436, 9563011, 11968016, 12806123, 14681455, 33051204]; POLE3 (IntAct/CORUM) [PMID 9114436, 9563011, 11968016, 12806123, 14681455, 33051204]; POLE4 (IntAct/CORUM) [PMID 9114436, 9563011, 11968016, 12806123, 14681455, 33051204]; PRIM1 (CORUM) [PMID 9114436, 9563011, 11968016]; PRIM2 (CORUM) [PMID 9114436, 9563011, 11968016]; RFC1 (CORUM) [PMID 9114436, 9563011, 11968016, 12006500]; RFC2 (CORUM) [PMID 12006500]; RPA1 (CORUM) [PMID 9114436, 11968016, 12006500]; RPA2 (CORUM) [PMID 12006500]; RPA3 (CORUM) [PMID 12006500]; TOP1 (CORUM) [PMID 9114436, 11968016, 12006500]; TOP2A (CORUM) [PMID 9114436, 11968016].